GO term: negative regulation of chronic inflammatory response
Species: Mus musculus
Database: Gene Ontology annotations
Description: Any process that stops, prevents, or reduces the frequency, rate, or extent of a chronic inflammatory response.
Identifier: GO:0002677
Synonyms: down regulation of chronic inflammatory response; down-regulation of chronic inflammatory response; downregulation of chronic inflammatory response
Parent terms: is a regulation of chronic inflammatory response; is a negative regulation of inflammatory response
Regulates: negatively regulates chronic inflammatory response
Child terms with annotated genes: negative regulation of granuloma formation (1); negative regulation of chronic inflammatory response to antigenic stimulus (1); negative regulation of chronic inflammatory response to non-antigenic stimulus (1)
Aspect: biological process
Evidence codes: IDA direct assay; IMP mutant phenotype; ISO sequence orthology

Genes annotated directly (4):
- Tnfaip3 (tumor necrosis factor, alpha-induced protein 3): involved in, IMP PMID:18006655
- Il4 (interleukin 4): involved in, ISO
- Foxp3 (forkhead box P3): acts upstream of or within, IMP PMID:16275384; IDA PMID:16769892
- Cyp19a1 (cytochrome P450, family 19, subfamily a, polypeptide 1): acts upstream of or within, IMP PMID:25447050

Further genes annotated to more specific terms (2):
- Cx3cr1 (C-X3-C motif chemokine receptor 1)
- Il10 (interleukin 10)
